# embryonic maxillary segment

Organism: Drosophila melanogaster
Source: Alliance of Genome Resources curated wild-type expression

Any maxillary segment of the embryo.

Genes expressed here (23):
- al (aristaless): (embryonic stage 10, RNA in situ) PMID:8098308; (embryonic stage 17, RNA in situ) PMID:8098308; 8 more
- aop (anterior open): (embryonic stage 11, immunohistochemistry) PMID:10079364; (embryonic stage 12, immunohistochemistry) PMID:10079364; 1 more
- apt (apontic): (embryonic stage 9, northern) PMID:9310327; (embryonic stage 10, northern) PMID:9310327
- ato (atonal): (embryonic stage 11, immunohistochemistry) PMID:22307614
- Dfd (Deformed): (embryonic stage 13, immunohistochemistry) PMID:1979945; (embryonic stage 13, immunohistochemistry) PMID:9155029; 43 more
- disco (disconnected): (embryonic stage 11, RNA in situ) PMID:12324960
- Dll (Distal-less): (embryonic stage 16, in situ reporter) PMID:26472170; (embryonic stage 15, in situ reporter) PMID:26472170; 8 more
- en (engrailed): (embryonic stage 10, RNA in situ) PMID:22541432; (embryonic stage 6, immunohistochemistry) PMID:3935318; 2 more
- HGTX (HGTX): (embryonic stage 11, RNA in situ) PMID:12128210
- hth (homothorax): (embryonic stage, in situ reporter) PMID:9463350; (embryonic stage 13, RNA in situ) PMID:9463350; 15 more
- jing (jing): (late embryonic stage, in situ reporter) PMID:8104141; (embryonic stage, RNA in situ) PMID:8104141; 1 more
- Lim1 (LIM homeobox 1): (embryonic stage 15, immunohistochemistry) PMID:10534618; (embryonic stage 16, immunohistochemistry) PMID:10534618
- Optix (optix): (embryonic stage, RNA in situ) PMID:10381573
- pb (proboscipedia): (embryonic stage 12, immunohistochemistry) PMID:10978284; (embryonic stage 14, in situ reporter) PMID:7635058; 2 more
- prd (paired): (embryonic stage 11, immunohistochemistry) PMID:7873402
- pros (prospero): (embryonic stage 13, immunohistochemistry) PMID:26472170
- rpr (reaper): (embryonic stage 11, RNA in situ) PMID:12711543
- rst (roughest): (embryonic stage 11, RNA in situ) PMID:7503814
- sens (senseless): (embryonic stage 13, immunohistochemistry) PMID:26472170; (embryonic stage 11, immunohistochemistry) PMID:22307614
- ss (spineless): (embryonic stage 16, RNA in situ) PMID:9573046; (late extended germ band stage, RNA in situ) PMID:9573046; 9 more
- Taldo (Transaldolase): (embryonic stage 12, immunohistochemistry) PMID:12459274
- tgo (tango): (embryonic stage 14, RNA in situ) PMID:10433921; (embryonic stage 14, immunohistochemistry) PMID:10433921
- tld (tolloid): (embryonic stage 9, transcript expression) PMID:1840509; (embryonic stage 8, transcript expression) PMID:1840509

Further genes annotated to more specific terms (56):
Agps, aos, ase, Atg13, B-H1, bru3, CG10064, CG11409, CG11883, CG12911, CG14253, CG14868, CG18675, CG31036, CG32137, CG33111, CG3618, CG3961, CG4133, CG6569, CG6847, CG7300, CG7381, CG9135, ChT,
Cp110, cpo, Cpr65Ec, DCX-EMAP, Dnaaf6, dnd, fd96Ca, Flo1, FucT6, gcm2, Gdi, IFT46, kraken, KrT95D, nw, Obp56b, Obp56e, Obp56g, onecut, Picot, qsm, Rab3, rau, rn, shg,
SP1029, sv, TfAP-2, toe, TwdlE, twz

Identifier: FBbt:00000164
Synonyms: maxillary lobe
Parent terms: is a maxillary segment; is a embryonic gnathal segment
Child terms with annotated genes: embryonic maxillary sensory complex (62)
